Organism: Homo sapiens
Source: miEAA, GO Annotations indirect mature

microRNAs (43):
hsa-miR-130a-5p hsa-miR-877-3p hsa-miR-4689 hsa-miR-1304-5p hsa-miR-23b-3p hsa-miR-6881-3p hsa-miR-147b-3p hsa-miR-3184-3p hsa-miR-3926 hsa-miR-210-3p hsa-miR-3176 hsa-let-7b-5p hsa-miR-6506-3p hsa-miR-3915 hsa-miR-4797-5p hsa-miR-1301-3p hsa-miR-607 hsa-miR-1305 hsa-miR-155-5p hsa-miR-660-3p hsa-miR-19b-3p hsa-miR-192-5p hsa-miR-23a-3p hsa-miR-1224-5p hsa-miR-5193
hsa-miR-4670-3p hsa-miR-3150b-3p hsa-miR-23c hsa-miR-92a-3p hsa-miR-2113 hsa-miR-4784 hsa-miR-8055 hsa-miR-96-5p hsa-miR-335-5p hsa-miR-6858-5p hsa-miR-18a-5p hsa-miR-4279 hsa-miR-548s hsa-miR-769-3p hsa-miR-202-3p hsa-miR-5087 hsa-miR-186-5p hsa-miR-583

microRNA set: hydroxymethylglutaryl-CoA synthase activity (GO:0004421)
